# phosphatidylethanolamine biosynthetic process

Organism: Sus scrofa
Source: Gene Ontology annotations
Aspect: biological process
Evidence codes: IBA biological aspect of ancestor; IEA electronic annotation; ISS sequence or structural similarity

The chemical reactions and pathways resulting in the formation of phosphatidylethanolamine, any of a class of glycerophospholipids in which a phosphatidyl group is esterified to the hydroxyl group of ethanolamine.

Genes annotated directly (4):
- ALOX15 (arachidonate 15-lipoxygenase): involved in, IEA; ISS
- CEPT1 (choline/ethanolamine phosphotransferase 1): involved in, IBA
- ETNK1 (ethanolamine kinase 1): involved in, IBA
- PCYT2 (phosphate cytidylyltransferase 2, ethanolamine): involved in, IEA

Genes annotated directly: involved in, IBA; IEA (4):
CHKB, CHKA, PISD, SELENOI

Identifier: GO:0006646
Synonyms: phosphatidylethanolamine anabolism; phosphatidylethanolamine biosynthesis; phosphatidylethanolamine formation; phosphatidylethanolamine synthesis
Parent terms: is a phosphatidylethanolamine metabolic process; is a glycerophospholipid biosynthetic process
